Organism: Sus scrofa
Source: Gene Ontology annotations
Aspect: biological process
Evidence codes: IEA electronic annotation; ISS sequence or structural similarity

Genes annotated directly (2):
- STOML2 (stomatin like 2): involved in, IEA
- RSAD2 (radical S-adenosyl methionine domain containing 2): involved in, IEA; ISS

Further genes annotated to more specific terms (29):
- TBX21 (T-box transcription factor 21)
- MEN1 (menin 1)
- TMEM98 (transmembrane protein 98)
- GATA3 (GATA binding protein 3)
- MTOR (mechanistic target of rapamycin kinase)
- AP3B1 (adaptor related protein complex 3 subunit beta 1)
- IL12B (interleukin 12B)
- GPR183 (G protein-coupled receptor 183)
- SLAMF6 (SLAM family member 6)
- ICOS (inducible T cell costimulator)
- IL10 (interleukin 10)
- NFKBIZ (NFKB inhibitor zeta)
- TBK1 (TANK binding kinase 1)
- PIK3R1 (phosphoinositide-3-kinase regulatory subunit 1)
- ASCL2 (achaete-scute family bHLH transcription factor 2)
- IL6 (interleukin 6)
- LY9 (lymphocyte antigen 9)
- SPN (sialophorin)
- IL21 (interleukin 21)
- IL6R (interleukin 6 receptor)
- BATF (basic leucine zipper ATF-like transcription factor)
- IRF4 (interferon regulatory factor 4)
- SEMA4A (semaphorin 4A)
- TOX (thymocyte selection associated high mobility group box)
- ENTPD7 (ectonucleoside triphosphate diphosphohydrolase 7)
- KMT2A (lysine methyltransferase 2A)
- STAT3 (signal transducer and activator of transcription 3)
- PDP2 (pyruvate dehydrogenase phosphatase catalytic subunit 2)
- CTSV (cathepsin V)

GO term: CD4-positive, alpha-beta T cell activation
The change in morphology and behavior of a CD4-positive, alpha-beta T cell resulting from exposure to a mitogen, cytokine, chemokine, cellular ligand, or an antigen for which it is specific.
Identifier: GO:0035710
Parent terms: is a alpha-beta T cell activation
Child terms with annotated genes: T-helper 1 cell activation (1); CD4-positive, alpha-beta T cell differentiation (29)
